Organism: Macaca mulatta
Source: Gene Ontology annotations
Aspect: biological process
Evidence codes: IEA electronic annotation

Genes annotated directly (1):
- COL5A1 (collagen type V alpha 1 chain): involved in, IEA

GO term: integrin biosynthetic process
The chemical reactions and pathways resulting in the formation of integrins, a large family of transmembrane proteins that act as receptors for cell-adhesion molecules.
Identifier: GO:0045112
Synonyms: integrin anabolism; integrin biosynthesis; integrin formation; integrin synthesis
Parent terms: is a macromolecule biosynthetic process; part of plasma membrane organization
